acrosomal vesicle
Drosophila melanogaster, Gene Ontology annotations

A structure in the head of a spermatozoon that contains acid hydrolases, and is concerned with the breakdown of the outer membrane of the ovum during fertilization. It lies just beneath the plasma membrane and is derived from the lysosome.

Identifier: GO:0001669
Synonyms: acrosomal granule; acrosome
Parent terms: is a secretory granule
Child terms with annotated genes: acrosomal membrane (2)
Aspect: cellular component
Evidence codes: IBA biological aspect of ancestor; IDA direct assay; IEA electronic annotation

Genes annotated directly (6):
- CG13855 (uncharacterized protein): is active in, IBA
- CG14490 (uncharacterized protein): located in, IEA
- CG16984 (uncharacterized protein): is active in, IBA
- CG30429 (uncharacterized protein): located in, IEA
- snky (sneaky): located in, IDA PMID:17092953; IDA PMID:27481842
- tum (tumbleweed): located in, IEA

Further genes annotated to more specific terms (1):
Fuca
